MP:0002825 abnormal notochord morphology
Mus musculus, Enrichr library MGI Mammalian Phenotype 2017

Set type: genes associated with a phenotype

Genes (32):
- Tbx6 (T-box 6)
- Foxp4 (forkhead box P4)
- Gli2 (GLI-Kruppel family member GLI2)
- Nkx3-2 (NK3 homeobox 2)
- Ptpn11 (protein tyrosine phosphatase, non-receptor type 11)
- Ovol2 (ovo like zinc finger 2)
- Palb2 (partner and localizer of BRCA2)
- Fn1 (fibronectin 1)
- Foxc1 (forkhead box C1)
- Dact1 (dishevelled-binding antagonist of beta-catenin 1)
- Intu (inturned planar cell polarity protein)
- Rpl38 (ribosomal protein L38)
- Stk11 (serine/threonine kinase 11)
- Mib1 (MIB E3 ubiquitin protein ligase 1)
- THUMPD3-AS1
- Vangl2 (VANGL planar cell polarity 2)
- T (brachyury, T-box transcription factor T)
- Dync2li1 (dynein cytoplasmic 2 light intermediate chain 1)
- Dll1 (delta like canonical Notch ligand 1)
- Pax1 (paired box 1)
- Mixl1 (Mix paired-like homeobox)
- Crb2 (crumbs family member 2)
- Hira (histone cell cycle regulator)
- Tjp1 (tight junction protein 1)
- Plpp3 (phospholipid phosphatase 3)
- Tcf7l1 (transcription factor 7 like 1 (T cell specific, HMG box))
- Nog (noggin)
- Ptk2 (PTK2 protein tyrosine kinase 2)
- Kdm6a (lysine (K)-specific demethylase 6A)
- KIAA1217
- Zfp568 (zinc finger protein 568)
- Zic2 (zinc finger protein of the cerebellum 2)
